Disease: Ehlers-Danlos syndrome arthrochalasia type 1
Species: Danio rerio
Database: Alliance of Genome Resources disease annotations
Description: An Ehlers-Danlos syndrome that is characterized by hypermobility in infants with dislocations of both hips at birth and has material basis in heterozygous mutation in the COL1A1 gene on chromosome 17q21.
Identifier: DOID:0080727
Synonyms: Arthrochalasis Multiplex Congenita; EDS7A; EDS VIIA; EDS VII, Mutant Procollagen Type; Ehlers-Danlos syndrome, arthrochalasia type; Ehlers-Danlos syndrome, type 7A
Parent terms: is a autosomal dominant disease; is a Ehlers-Danlos Syndrome Type 7
Evidence codes: IEA electronic annotation

Associated genes (2):
- col1a1a (collagen, type I, alpha 1a): implicated via orthology, IEA based on COL1A1 (Hsa)
- col1a1b (collagen, type I, alpha 1b): implicated via orthology, IEA based on COL1A1 (Hsa)
